# utilization of iron source: decreased

Organism: Candida albicans SC5314
Source: Candida Genome Database phenotype annotations

The ability to utilize the specified compound as a source of iron.

Genes whose perturbation gives this phenotype (12):
- CTR1 (high-affinity Cu transporter): null, homozygous diploid, classical genetics, decreased iron uptake PMID:15256562
- DFG16 (Dfg16p): null, homozygous diploid, classical genetics, pH 8, poor growth under iron-limiting conditions PMID:17367383
- FRE10 (Fre10p): null, homozygous diploid, classical genetics, decreased iron uptake from transferrin or ferric chloride iron source; decreased growth rate using h PMID:16113264
- FTR1 (high-affinity iron permease): null, homozygous diploid, classical genetics, decreased iron uptake from diferric transferrin or ferrous ascorbate iron source; slow growth using  PMID:16113264; null, homozygous diploid, classical genetics, low iron plates (supplemented with 1 mM ferrozine, 10 mM asc PMID:29030877
- HAP43 (Hap43p): null, homozygous diploid, classical genetics, unable to grow in iron-limiting conditions PMID:21131439
- HMX1 (Hmx1p): null, homozygous diploid, classical genetics, poor growth under iron-limiting conditions PMID:14615478
- IRE1 (bifunctional endoribonuclease/protein kinase): null, homozygous diploid, classical genetics, severe growth defect in iron-depleted minimal medium PMID:35108336
- MEC1 (protein kinase): null, homozygous diploid, classical genetics, severe growth defect in iron-depleted minimal medium PMID:35108336
- MRS4 (Fe(2+) transporter): null, homozygous diploid, classical genetics, iron-limited medium (with bathophenanthroline disulfonate, B PMID:22846114
- PGA7 (Pga7p): null, homozygous diploid, classical genetics PMID:25275454
- SIT1 (siderophore transporter): null, homozygous diploid, classical genetics, decreased utilization of exogenous ferrioxamines E and B or ferric citrate PMID:12183576; null, homozygous diploid, classical genetics, decreased utilization of exogenous ferrichrome, ferricrocin, ferrichrysin, ferrirubin, coprogen, or  PMID:12183576; null, homozygous diploid, classical genetics, defect in utilization of iron-bound ferrichrome siderophore as an iron source PMID:12060662; 1 more
- VPS15 (ubiquitin-binding serine/threonine protein kinase): null, homozygous diploid, classical genetics, severe growth defect in iron-depleted minimal medium PMID:35108336

Further genes annotated to more specific terms (25):
- RIM9 (Rim9p)
- CAALFM_C107630WA (monothiol glutaredoxin)
- CSA2 (Csa2p)
- FLC2 (flavin adenine dinucleotide transporter)
- GRX3 (monothiol glutaredoxin)
- RTG3 (Rtg3p)
- MRP2 (mitochondrial 37S ribosomal protein uS14m)
- RIM21 (Rim21p)
- ALS3 (adhesin ALS3)
- CSU57
- RIM20 (Rim20p)
- VPS36 (ESCRT-II subunit protein)
- RIM8 (Rim8p)
- FRP1 (Frp1p)
- CAALFM_CR06690CA (2',3'-cyclic-nucleotide 3'-phosphodiesterase)
- ZCF20 (Zcf20p)
- RBT5 (Rbt5p)
- C3_04600C_A
- CAALFM_C406240WA (uncharacterized protein)
- FET3 (ferroxidase)
- RIM101 (alkaline-responsive transcriptional regulator)
- VPS23 (ubiquitin-binding ESCRT-I subunit protein)
- MSH6 (mismatch repair ATPase)
- RIM13 (Rim13p)
- FRP2 (Frp2p)

Child terms with annotated genes: utilization of iron source: decreased (hemoglobin) (21); utilization of iron source: decreased (hemin) (1); utilization of iron source: decreased (4,7-diphenyl-1,10-phenanthroline 4',4''-disulfonate) (2); utilization of iron source: decreased (human hemoglobin) (1); utilization of iron source: decreased (iron trichloride) (2); utilization of iron source: decreased (ferritin) (1)
